Organism: Homo sapiens
Source: CellMarker 2.0
Tissue: Skin
Condition: normal

Marker genes (20):
- ANLN (anillin, actin binding protein): experiment (PMID 33947848)
- ANPEP (alanyl aminopeptidase, membrane): reported as CD13; company (PMID )
- CD1D (CD1d molecule): company (PMID )
- CD24 (CD24 molecule): company (PMID )
- CDH1 (cadherin 1): reported as CD324; company (PMID )
- CKAP2L (cytoskeleton associated protein 2L): experiment (PMID 33947848)
- EPCAM (epithelial cell adhesion molecule): experiment (PMID 32494013)
- FOXM1 (forkhead box M1): experiment (PMID 33947848)
- HMGB2 (high mobility group box 2): experiment (PMID 33947848)
- IL6R (interleukin 6 receptor): reported as CD126; company (PMID )
- IL6ST (interleukin 6 cytokine family signal transducer): reported as CD130; company (PMID )
- ITGAE (integrin subunit alpha E): reported as CD103; company (PMID )
- ITGB1 (integrin subunit beta 1): experiment (PMID 33947848)
- IVL (involucrin): experiment (PMID 33947848)
- NOS2 (nitric oxide synthase 2): company (PMID )
- pan-Cytokeratin: experiment (PMID 35013299)
- TGM1 (transglutaminase 1): experiment (PMID 33947848)
- THBD (thrombomodulin): reported as CD141; company (PMID )
- TP63 (tumor protein p63): experiment (PMID 33947848)
- VCAM1 (vascular cell adhesion molecule 1): reported as CD106; company (PMID )

Cell type: Epithelial cell, Skin
Cell Ontology: CL:0000066
Papers: Hair-bearing human skin generated entirely from pluripotent stem cells. Nature 2020 (PMID 32494013) | Single-keratinocyte transcriptomic analyses identify different clonal types and proliferative potential mediated by FOXM1 in human epidermal stem cells. Nature communications 2021 (PMID 33947848) | Single cell transcriptomic landscape of diabetic foot ulcers. Nature communications 2022 (PMID 35013299)
